# PD091693

Organism: Homo sapiens
Source: Probes & Drugs

Targets (4):
- ADORA1 (adenosine A1 receptor): biochemical pActivity 7.33
- ADORA2B (adenosine A2b receptor): cellular pActivity 9.07
- ADORA3 (adenosine A3 receptor): cellular pActivity 6.81
- ADORA2A (adenosine A2a receptor): biochemical pActivity 5.76
